# autonomic nervous system disease

Organism: Xenopus tropicalis
Source: Alliance of Genome Resources disease annotations
Evidence codes: IEA electronic annotation

A peripheral nervous system disease that is located in the autonomic nervous system.

Associated genes (2):
- gip (gastric inhibitory polypeptide): marker via orthology, IEA based on GIP (Hsa)
- nfasc (neurofascin): implicated via orthology, IEA based on NFASC (Hsa)

Further genes annotated to more specific terms (37):
ambra1, aptx, atp2b3, atxn2, atxn2l, atxn7, atxn7l1, bdnf, coq2, dbh, elp1, elp3, fas, hspa5, igf2, lbx1, LOC100485189, LOC100485347, LOC100487533, LOC100488960, mt3, myo1h, nup62, pde10a, phox2b,
scn1a, scn2a, scn3a, slc1a1, slc6a2, slc6a3, slc6a6, snca, tbp, tbpl2, tlx3, vac14

Identifier: DOID:11465
Synonyms: ANS (autonomic nervous system) diseases; ANS Disease; ANS diseases; Autonomic Central Nervous System Diseases; Autonomic Disease; Autonomic Diseases
Parent terms: is a peripheral nervous system disease
Child terms with annotated genes: congenital central hypoventilation syndrome (5); paroxysmal extreme pain disorder (3); Primary Dysautonomias (29)
